Organism: Homo sapiens
Source: miEAA, NPInter mature

microRNAs (4):
hsa-miR-145-3p, hsa-miR-224-5p, hsa-miR-5195-3p, hsa-miR-877-3p

microRNA set: NONHSAG051639
